GO term: L-proline biosynthetic process
Species: Danio rerio
Database: Gene Ontology annotations
Description: The chemical reactions and pathways resulting in the formation of L-proline, an L-enantiomer of a chiral, cyclic, nonessential alpha-amino acid found in peptide linkage in proteins.
Identifier: GO:0055129
Parent terms: is a L-proline metabolic process; is a glutamate family amino acid biosynthetic process
Aspect: biological process
Evidence codes: IBA biological aspect of ancestor; IEA electronic annotation; ISS sequence or structural similarity

Genes annotated directly (1):
- pycr3 (pyrroline-5-carboxylate reductase 3): involved in, IEA; ISS; IBA

Genes annotated directly: involved in, IEA (4):
pycr1b, oat, pycr1a, aldh18a1
